# L-histidine transport

Organism: Rattus norvegicus
Source: Gene Ontology annotations
Aspect: biological process
Evidence codes: IDA direct assay; IEA electronic annotation; ISO sequence orthology

The directed movement of a L-histidine into, out of or within a cell, or between cells, by means of some agent such as a transporter or pore.

Genes annotated directly (3):
- Slc7a5 (solute carrier family 7 member 5): involved in, IEA; ISO
- Slc38a3 (solute carrier family 38, member 3): involved in, IDA PMID:11742981; IDA PMID:28272791
- Slc3a2 (solute carrier family 3 member 2): involved in, IDA PMID:10049700; ISO

Further genes annotated to more specific terms (1):
Slc15a4

Identifier: GO:1902024
Parent terms: is a aromatic amino acid transport; is a basic amino acid transport; is a L-amino acid transport
Child terms with annotated genes: L-histidine transmembrane export from vacuole (1)
